Organism: Homo sapiens
Source: Enrichr library ARCHS4 TFs Coexp
Set type: genes whose expression correlates most with the named gene across public RNA-seq samples
Resource: http://amp.pharm.mssm.edu/archs4

Genes (299):
IARS1, LSM3, SUMO2, CSE1L, PRDX3, TIPIN, NUDT15, WDR43, GTF3C6, PFDN4, SNU13, PSMB5, MPHOSPH6, PA2G4, GINS2, UMPS, TUBG1, UBE2V2, SRP9, USP1, CTPS1, RFC4, BUB1, UBE2T, ORC1,
MRPL13, GGCT, PAK1IP1, CCT5, SF3A3, DPY30, SRPRB, NCAPG, SSBP1, UCHL3, SPDL1, FKBP3, EIF4E, CDCA5, CENPU, HAUS1, POLR3G, DRG1, NOLC1, OSTC, PCNA, PSMB2, MSH2, ACAT2, H2AZ1,
POMP, MORF4L2, PRIM1, TRMT10C, MRPS10, CCT8, DNTTIP2, SRP54, ORC3, NIP7, GTPBP4, COMMD10, COPS8, TOMM5, LTV1, NDUFV2, CSTF2, TIMCC, ATP5MC1, VDAC3, CCT4, RFC2, MRPS18C, OGFOD1, NUTF2,
PARPBP, ZWILCH, NPM1, PARP2, CNBP, TAF9, PSMA6, SF3B6, VTA1, VRK1, MRPL42, NDUFA5, SLC25A5, METTL5, CCDC138, CALM2, ZWINT, TIMM23, EIF3M, LSM12, PTGES3, CCT3, EPRS1, SNRPC, TIMM8A,
WDR75, MRPL50, CENPN, PSMC1, MAPK1IP1L, NHP2, ATP5PO, GPN1, MRPL39, CIP2A, POLR2D, PPIL1, PSMG1, DCAF13, UBA3, MRPL11, SNRPG, ATP5PF, MAGOHB, RCHY1, GMNN, PSMA4, RAD51AP1, VDAC2, RRP15,
RSL1D1, RSL24D1, WDHD1, PPAT, ATP5PB, TCP1, PPA2, RFC3, PPIA, MDH1, RP3-461F17.3, PSMA2, TPI1, SUMO1, POLR2K, PSMD11, MELK, EXOSC9, GLRX3, PCMT1, MRPL1, EIF4EBP1, PSMA5, ABCE1, MRPL51,
UCHL5, RPP40, NIFK, ATP5F1C, SYNCRIP, SNRNP40, RARS1, MDH2, TMEM14B, CDC123, DLD, BRIX1, EIF2S1, MRPL32, TIMMDC1, SUPT16H, HSP90AB1, ACTL6A, ANAPC13, UTP11, NOP58, GART, EMG1, MRPL3, DEPDC1B,
HSPD1, MORF4L1, BZW1, CDC6, TSR1, LARS1, NDUFB6, PSMA1, PRMT5, LRR1, TXNDC9, EEF1E1, TARS1, MRTO4, HEATR1, SRSF7, PSMC1P1, EIF3I, NDUFAF4, DCTPP1, TIMM10, PHB1, FEN1, PAICS, HNRNPC,
PWP1, NOP16, GHITM, NME1, METTL1, DKC1, NIF3L1, NARS1, MRPL15, SAAL1, CCT6A, WDR12, SNRPD2, RPF2, NOL10, PSMB6, CDK1, AIMP2, PSMC3, SPCS2, HPRT1, C11orf58, SPCS1, RAN, CCNB1,
MRPS9, G3BP1, AK6, RNASEH2A, RTRAF, LDHB, RAD1, EXOSC8, PSMB1, XRCC5, PSMB7, CYCS, SUB1, DNAJC8, MAD2L1, RTCB, RPA3, PSMD14, SNRPA1, ATIC, CPSF3, MMADHC, MTHFD2, CCT2, ZNF625-ZNF20,
DNAJC9, SRSF3, MRPL47, EIF2B3, CCT7, SKA3, MAK16, BMS1, UBE2N, NUP37, SLC25A17, RRM1, PSMC2, CKS1B, PSMD12, RP11-500M8.7, BCCIP, BANF1, CIAPIN1, ZC3H15, PRDX1, KIF23, SET, PPA1, TIMM21,
SNRPE, PUM3, BUB3, HAT1, EBNA1BP2, CACYBP, PSMA3, ACP1, NAE1, LSM5, COPS3, NAA15, TIMM17A, BIRC5, PARK7, GPATCH4, APEX1, TOMM22, SKP1, XRCC6, MCM10, ATP5F1B, SSB, GPN3

Gene set: FARSB human tf ARCHS4 coexpression
